Organism: Homo sapiens
Source: Enrichr library Rare Diseases AutoRIF ARCHS4 Predictions
Set type: genes associated with a disease
Resource: https://amp.pharm.mssm.edu/geneshot/

Genes (200):
A1BG, A1CF, AADAC, AADACL2, ABCB11, ABCB4, ABCG5, ABCG8, ACOT12, ACOX2, ACSM2A, ACSM2B, ACSM5, ADH4, AFM, AGTR1, AGXT, AGXT2, AKR1C4, ALB, ALDH3A2, AMDHD1, ANG, ANGPTL3, ANGPTL5,
ANKRD18A, AOX1, APCS, APOA2, APOA5, APOC1, APOC2, APOC4-APOC2, APOF, APOH, ARG1, BAAT, BHMT, BHMT2, BPIFC, C3P1, C4A, C4B, C4BPA, C5, C6, C7, C8A, C8B, C9,
CAPNS2, CERS3, CFB, CFH, CFHR1, CFHR2, CFHR3, CFHR4, CFHR5, CIMIP2B, CLEC2A, COBLL1, CPB2, CYB5A, CYP11B1, CYP17A1, CYP21A2, CYP2B6, CYP2C8, CYP2C9, CYP2E1, CYP3A7, CYP4A11, CYP4A22, CYP4F3,
CYP51A1, DCXR, DHCR24, DHCR7, DMGDH, DPYS, DSC3, DSG1, EHHADH, F11, F12, F13B, F2, F7, F9, FDX1, FDXR, FGA, FGB, FGG, FGL1, FMO3, FMO5, FOXO4, FREM2,
FTCD, G6PC1, GC, GJA1, GLTP, GLYAT, GLYATL1, GNRHR, GRAMD1B, GSTA1, GYS2, HAO1, HAO2, HGD, HP, HPN, HPR, HPX, HRG, HSD11B1, HSD17B6, HSD3B2, INHA, INHBC, ITIH1,
ITIH3, ITIH4, KNG1, KPLCE, KRT77, LCE1E, LDLR, LRG1, LYVE1, MAT1A, MBL2, MC2R, MGST2, MRAP, MTND4P20, NCCRP1, NR5A1, NRK, ORM1, ORM2, PAH, PBOV1, PDHA1P1, PERP, PGLYRP2,
PIK3C2G, PLG, PLP2, PON1, POR, PRDX4, PROC, PRODH2, RARRES2, RDH12, RDH16, RGN, RORA, RP11-278L15.6, RP11-456N14.6, RP11-75A9.3, RP4-608O15.3, RP5-966M1.6, SAA4, SARDH, SCARB1, SEC16B, SERPINA1, SERPINA10, SERPINA4,
SERPINA5, SERPINB13, SERPINC1, SHMT1, SLC22A1, SLC22A7, SLC25A47, SLC2A2, SLC38A3, SLC38A4, SLC47A1, SLCO1B1, STAR, SULT2A1, TAT, TDO2, TECR, TMBIM4, UGT1A1, UGT1A4, UGT2B4, UGT2B7, VTN, WFDC5, ZNF859P

Set: Histidinemia
